Organism: Homo sapiens
Source: miEAA, NPInter mature

microRNAs (59):
- hsa-miR-17-3p
- hsa-miR-106b-3p
- hsa-miR-3155a
- hsa-miR-520d-3p
- hsa-miR-520e-3p
- hsa-miR-363-3p
- hsa-miR-526b-3p
- hsa-miR-520f-3p
- hsa-miR-372-3p
- hsa-miR-302b-3p
- hsa-miR-93-3p
- hsa-miR-378b
- hsa-miR-367-3p
- hsa-miR-581
- hsa-miR-25-3p
- hsa-miR-378c
- hsa-miR-520c-3p
- hsa-miR-3130-3p
- hsa-miR-92b-3p
- hsa-miR-140-3p
- hsa-miR-302e
- hsa-miR-1264
- hsa-miR-525-3p
- hsa-miR-422a
- hsa-miR-302a-3p
- hsa-miR-92a-1-5p
- hsa-miR-302c-3p
- hsa-miR-373-3p
- hsa-miR-520a-3p
- hsa-miR-365a-3p
- hsa-miR-20a-3p
- hsa-miR-23b-3p
- hsa-miR-21-3p
- hsa-miR-3186-3p
- hsa-miR-615-3p
- hsa-miR-23c
- hsa-miR-3116
- hsa-miR-3135a
- hsa-miR-3170
- hsa-miR-92a-2-5p
- hsa-miR-520b-3p
- hsa-miR-302d-3p
- hsa-miR-505-3p
- hsa-miR-32-3p
- hsa-miR-23a-3p
- hsa-miR-20b-3p
- hsa-miR-106a-3p
- hsa-miR-432-3p
- hsa-miR-378a-3p
- hsa-miR-130a-3p
- hsa-miR-651-5p
- hsa-miR-3115
- hsa-miR-3196
- hsa-miR-519d-3p
- hsa-miR-4314
- hsa-miR-4286
- hsa-miR-548d-3p
- hsa-miR-3180-3p
- hsa-miR-605-5p

microRNA set: SIRPA
